GO0045190 isotype switching
Mus musculus, miEAA, miRWalk GO mature

microRNAs (5):
mmu-miR-149-5p mmu-miR-155-5p mmu-miR-30b-5p mmu-miR-19b-3p mmu-miR-181b-5p
